Apc2
Mus musculus, miEAA, NPInter mature

microRNAs (5):
- mmu-miR-874-3p
- mmu-miR-6901-5p
- mmu-miR-6370
- mmu-miR-7220-3p
- mmu-miR-532-5p
